# hydroxymethylglutaryl-CoA hydrolase activity

Organism: Xenopus tropicalis
Source: Gene Ontology annotations
Aspect: molecular function
Evidence codes: IEA electronic annotation

Catalysis of the reaction: (S)-3-hydroxy-3-methylglutaryl-CoA + H2O = 3-hydroxy-3-methylglutarate + CoA + H+.

Genes annotated directly (1):
- acot8 (acyl-CoA thioesterase 8): enables, IEA

Identifier: GO:0047994
Parent terms: is a acyl-CoA hydrolase activity
